lipoprotein particle binding
Homo sapiens, Harmonizome dataset GO Molecular Function Annotations 2015

Interacting selectively and non-covalently with a lipoprotein particle. A lipoprotein particle, also known as a lipoprotein, is a clathrate complex consisting of a lipid enwrapped in a protein host without covalent binding in such a way that the complex has a hydrophilic outer surface consisting of all the protein and the polar ends of any phospholipids. (Gene Ontology, GO_0071813)

Link: http://amigo.geneontology.org/amigo/term/GO:0071813
Set type: molecular function

Genes (24):
- STAB1 (stabilin 1)
- CDH13 (cadherin 13)
- SORL1 (sortilin related receptor 1)
- APOL5 (apolipoprotein L5)
- SCARB1 (scavenger receptor class B member 1)
- CD36 (CD36 molecule (CD36 blood group))
- SCARF1 (scavenger receptor class F member 1)
- MAPT (microtubule associated protein tau)
- STAB2 (stabilin 2)
- APOA1 (apolipoprotein A1)
- PCSK9 (proprotein convertase subtilisin/kexin type 9)
- APOE (apolipoprotein E)
- MSR1 (macrophage scavenger receptor 1)
- APOL2 (apolipoprotein L2)
- LRP8 (LDL receptor related protein 8)
- APOA2 (apolipoprotein A2)
- GPIHBP1 (glycosylphosphatidylinositol anchored high density lipoprotein binding protein 1)
- COLEC12 (collectin subfamily member 12)
- CRP (C-reactive protein)
- ANKRA2 (ankyrin repeat family A member 2)
- LDLR (low density lipoprotein receptor)
- THBS1 (thrombospondin 1)
- LIPC (lipase C, hepatic type)
- VLDLR (very low density lipoprotein receptor)
